microRNA set: GO0051561 elevation of mitochondrial calcium ion concentration
Species: Homo sapiens
Database: miEAA, miRWalk GO mature

microRNAs (8):
- hsa-miR-10a-5p
- hsa-miR-16-5p
- hsa-miR-23a-3p
- hsa-miR-29a-3p
- hsa-miR-346
- hsa-miR-484
- hsa-miR-505-3p
- hsa-miR-877-5p
